Organism: Homo sapiens
Source: Harmonizome dataset MW Enzyme Metabolite Associations
Set type: metabolite
Association: protein-metabolite associations from low-throughput or high-throughput metabolomics studies
Measurement: association by data aggregation

Genes (23):
CYP19A1 CYP1A1 CYP3A4 CYP3A5 HSD17B1 HSD17B12 HSD17B6 HSD17B7 SULT1E1 UGT1A10 UGT1A4 UGT1A6 UGT1A7 UGT1A8 UGT1A9 UGT2A1 UGT2A2 UGT2B10 UGT2B15 UGT2B17 UGT2B28 UGT2B4 UGT2B7

Gene set: Estrone
A 17-oxo steroid that is estra-1,3,5(10)-triene substituted by an hydroxy group at position 3 and an oxo group at position 17. (Chemical Entities of Biological Interest Ontology, CHEBI_17263)
Link: https://www.kegg.jp/entry/C00468
